Organism: Escherichia coli K-12
Source: Gene Ontology annotations
Aspect: biological process
Evidence codes: IDA direct assay; IMP mutant phenotype

Genes annotated directly (3):
- plsX (putative phosphate acyltransferase): involved in, IMP PMID:39475235
- PII-1: acts upstream of or within, IDA PMID:25557370
- plsY (putative glycerol-3-phosphate acyltransferase): involved in, IMP PMID:39475235

Further genes annotated to more specific terms (4):
fadR, gnsA, accC, fabR

GO term: regulation of fatty acid biosynthetic process
Any process that modulates the frequency, rate or extent of the chemical reactions and pathways resulting in the formation of fatty acids, any of the aliphatic monocarboxylic acids that can be liberated by hydrolysis from naturally occurring fats and oils.
Identifier: GO:0042304
Synonyms: regulation of fatty acid anabolism; regulation of fatty acid biosynthesis; regulation of fatty acid formation; regulation of fatty acid synthesis
Parent terms: is a regulation of fatty acid metabolic process; is a regulation of lipid biosynthetic process
Regulates: regulates fatty acid biosynthetic process
Child terms with annotated genes: negative regulation of fatty acid biosynthetic process (2); positive regulation of fatty acid biosynthetic process (1); regulation of unsaturated fatty acid biosynthetic process (1)
